CPXCR1 (CPX chromosome region candidate 1)
Homo sapiens, ChEA3 tissue library, skin

Content: genes co-expressed with the factor in samples of this tissue

Co-expressed genes (300):
H2BC1, H2AC1, TGIF2LX, RBMY1B, RP11-167P23.2, MAGEA8, VCY, VCY1B, XAGE3, LUZP4, MAGEB1, RP11-276H19.4, RARRES2P10, PRSS38, SPATA31D1, SSX2, OR4A16, RP11-1137G4.4, TP53TG3GP, DUX4L35, ZYG11AP1, RP11-131J4.12, NXF2, RP11-395E19.4, RP11-72M10.2,
C2orf69P2, OR4A11P, SSX1, RP11-325K19.2, RP11-405P11.1, RP11-244B22.7, RPSAP34, COX6CP2, RP11-12D5.6, RP11-402P6.15, PIN1P1, SERPINA5, AGGF1P6, RLBP1, BMX, TEX19, RP11-1137G4.5, RP5-903E17.2, MAGEB2, PRY2, TRIM48, RBMY1A3P, TEX13B, RBMXL3, PRY,
RP11-395B20.2, NGFR, SERPINA3, FGFR3P5, SAGE1, AC103563.2, RFPL4B, RP11-21I4.3, RP11-299H22.4, CT45A10, AC103563.3, PWWP2AP1, SMIM45, OR7E101P, IGHVII-44-2, IGHV3-37, OR4A12P, MAGEC2, CYP4F32P, PHF5A, FAM133A, TGIF2LY, RPS21, MYBPHL, POLR2F,
NAA11, LYLDT1, BTG4, SNU13, RARRES2P5, OR52J3, RP11-163O19.10, GBA3, RP11-402P6.9, OR14C36, RBMY2EP, CT55, OR2AT2P, RPS19, RP11-763B22.3, RP11-26H16.4, SLAMF9, ATOX1, PAGE5, SSX6P, PCLO, IGKV1OR9-2, SMIM22, HPRT1P1, SPATA31A1,
MANBAL, UCN, DESI1, GPR158, OR10K2, AC009541.1, SUGCT, RARRES2P7, PMP2, UQCRHP4, FRG2DP, ROMO1, AB019438.66, AP000351.1, INPP5D, XRCC6, COX17, OR51A2, TMA7, IGLJ4, RPL36, TMEM265, DPPA2P3, RP11-462H3.2, RP3-357I16.1,
RP11-388K12.3, EIF6, SIAH1P1, UBL5, CYCSP6, TMEM253, NR2C2AP, MAGEA6, CTC-422A18.2, KRT19P6, BOLA2B, AC004967.7, MRPL45P1, IMMP2L, POLR2I, RP11-543P15.1, PTCRA, CCT8L2, HNRNPDLP3, RP11-80F22.8, RPS12, STK16, PUDPP1, CCDC51, YPEL5P1,
MGAT2P1, RP11-208G20.2, RPS28P7, FILIP1, LYZL4, SELENOW, TUSC2, ISCA1P4, C19orf33, XXBAC-BPG181B23.6, ANKRD30BP1, MSLN, ATP5MF, LYZL1, CPA2, HNRNPA1P46, TOMM6, METTL27, CAMP, HOMER2P1, CDA, HINT1, BIK, VAMP8, NDUFB2P1,
RP11-408E5.4, MRPL24, RANGRF, DUSP13B, DEFB117, TMEM141, TGM4, SEC61G, CH507-42P11.2, SSX9P, DCP1B, AC012512.1, NDUFA7, TRGJP2, ZP3, RP4-742C19.12, OR5AN1, RP11-47G4.1, RP11-167P23.4, DUXAP8, ATP5ME, AP000350.7, RPS26, LLPAC-136A2.1, HIGD2A,
AK4P3, NOP10, DQX1, CT83, IMPDH2, ECE2, TUBAL3, UQCRQ, NPM3, TAAR8, SMIM26, DDT, EIF3K, OCIAD2, RP11-353J17.3, RP11-197B12.1, RP11-218E15.1, OR4X7P, MAGEA12, TREML1, CTD-3187F8.6, TAS2R16, AC092421.1, PSENEN, RPL22L1,
HSF2BP, EDEM2, SYT14P1, FMO7P, TSTD1, ACY1, COX7B2, TMEM42, DUX4L50, NHP2, CFHR4, OR7C2, WDR83OS, VENTXP3, CCNB1IP1, TMEM258, SUPT4H1, SYCE3, GJA8, NDUFC1, CSAG1, MIF4GD, SLC50A1, PRELID1, TEKT5,
AP1M2, TRIML1, RP11-81A22.5, RNF181, AC097359.2, SF3B5, SIRPB2, GPR87, COX14, B3GALNT2P1, PPCDC, OR11G2, DMAC1, MAT1A, PRSS21, RP1-144C9.2, DPH2, NPW, C19orf53, AHCY, SCML2P1, AP000351.13, PRPF19P1, RBX1, GFOD1,
BCAP31, TMEM40, RPP25L, GPBAR1, CIAO2B, IGLV8OR8-1, PNPLA4, CTD-2140B24.4, OR2BH1P, ZDHHC4, FXYD3, EMC6, STYXL1, RP11-484M3.5, PSPHP1, AUP1, RPLP1, LSM2, GJB5, FAM166AP9, PPIE, POLE4, RP13-16H11.9, POLR1H, RP11-193H5.9
